microRNA set: Rapidly Progressive Glomerulonephritis
Species: Homo sapiens
Database: miEAA, HMDD precursor

microRNAs (1):
hsa-mir-155
